# vascular endothelial growth factor receptor 2 binding

Organism: Homo sapiens
Source: miEAA, miRPathDB GO Molecular function mature

microRNAs (3):
- hsa-miR-125a-5p
- hsa-miR-203a-3p
- hsa-miR-205-5p
